Muntiacus feae: curated Gene Ontology annotations
Source: UniProt-GOA
Evidence codes: ISS sequence or structural similarity

NADH dehydrogenase (ubiquinone) activity (molecular function, GO:0008137)
- MT-ND4L (NADH-ubiquinone oxidoreductase chain 4L): enables, ISS

mitochondrial inner membrane (cellular component, GO:0005743)
- MT-ND4L: located in, ISS

respiratory chain complex I (cellular component, GO:0045271)
- MT-ND4L: part of, ISS
